autophagic cell death
Drosophila melanogaster, Gene Ontology annotations

A form of programmed cell death that is accompanied by the formation of autophagosomes. Autophagic cell death is characterized by lack of chromatin condensation and massive vacuolization of the cytoplasm, with little or no uptake by phagocytic cells.

Identifier: GO:0048102
Synonyms: programmed cell death by macroautophagy
Parent terms: is a programmed cell death
Aspect: biological process
Evidence codes: IDA direct assay; IEP expression pattern; IGI genetic interaction; IMP mutant phenotype

Genes annotated directly (26):
- IP3K2 (Inositol 1,4,5-triphosphate kinase 2): involved in, IGI with mir-14 PMID:25306920; IMP PMID:25306920
- DCAF12 (DDB1 and CUL4 associated factor 12): involved in, IMP PMID:26972874
- Idh3b (Isocitrate dehydrogenase 3b): involved in, IMP PMID:17679695
- kto (kohtalo): involved in, IMP PMID:24374353
- Pak (p21-activated kinase): involved in, IMP PMID:24374353
- BRWD3 (BRWD3): involved in, IMP PMID:24374353
- hid (head involution defective): involved in, IEP PMID:10882130; IGI with rpr PMID:15150408; IMP PMID:15150408
- EcR (Ecdysone receptor): involved in, IMP PMID:24374353
- Itpr (Inositol 1,4,5,-trisphosphate receptor): involved in, IMP PMID:25306920
- bel (belle): involved in, IMP PMID:24374353
- Trf2 (TATA box binding protein-related factor 2): involved in, IMP PMID:17948312
- Cam (Calmodulin): involved in, IMP PMID:25306920
- Utx (Utx histone demethylase): involved in, IMP PMID:24336022
- MED24 (Mediator complex subunit 24): involved in, IMP PMID:24374353
- mir-14 (mir-14 stem loop): involved in, IMP PMID:25306920
- fkh (fork head): involved in, IDA PMID:17339378
- Mdh2 (Malate dehydrogenase 2): involved in, IMP PMID:24374353
- drpr (draper): involved in, IMP PMID:20577216
- rept (reptin): involved in, IMP PMID:24374353
- Eip74EF (Ecdysone-induced protein 74EF): involved in, IMP PMID:10882130
- l(2)gl (lethal (2) giant larvae): involved in, IMP PMID:10713724
- rpr (reaper): involved in, IEP PMID:10882130; IGI with hid PMID:15150408
- heca (headcase): involved in, IMP PMID:24374353
- Dark (Death-associated APAF1-related killer): involved in, IMP PMID:16533943
- l(3)psg2 (lethal (3) persistent salivary gland 2): involved in, IMP PMID:24374353
- Atg17 (Autophagy-related 17): involved in, IMP PMID:24419107
